ZNF280A (zinc finger protein 280A)
Homo sapiens, ChEA3 tissue library, other lower GI

Content: genes co-expressed with the factor in samples of this tissue

Co-expressed genes (300):
RP1-182O16.2, EI24P4, CTC-461H2.3, PARP1P2, MARK2P12, RP3-341D10.1, OR7E161P, MRPS17P9, FAM197Y6, FAM197Y8, RP11-338C15.2, KRTAP5-6, ANP32CP, FAM197Y2, RP11-486O13.5, CSPG4P3Y, CSPG4P4Y, NPM1P47, YWHAZP5, CTD-2015H6.2, H2AP, STRA8, RP11-1281K21.1, RPL9P28, RPS12P2,
RP11-486B10.4, RP4-742C19.12, GOT2P2, DUX4L51, CDC42P6, RP3-466I7.1, RP11-574K11.27, GAPDHP46, SH2D4B, CTD-2410N18.1, RPL35AP23, PRB2, RP11-16E18.1, RP11-29H23.6, MCF2, SSX7, AC096775.2, KRT36, RP11-206F17.2, SPATA8, RPL9P2, RPL7P51, EIF4A1P5, RP11-941H19.2, RP11-1148O4.1,
XRCC6P2, OR2A3P, H3C9P, ARRDC5, CTB-102L5.4, RP11-540D14.8, DPRXP4, PGK1P2, KRT8P7, CHCHD2P6, HMGB1P1, PEBP1P2, AC010733.5, RPL23AP67, RPL30P3, VN2R17P, MTCYBP7, ANKRD36BP1, RP11-234B24.6, EIF4A1P1, RPL21P3, KCNE2, MTATP6P27, AC008264.4, KB-1592A4.16,
RPS3AP9, RP11-841C19.1, BNIP3P5, PRDX3P1, RPL23AP38, NMUR2, NPIPB8, NUS1P1, RPL26P37, OTUB2, RP11-275I14.2, OPTC, POU3F1, SEPTIN4, RPL7P33, EGR4, RGS20, TP53TG5, TBR1, PANX2, RP11-201K10.3, CTC-471J1.10, RPL34P21, RPL21P12, RP11-582E3.4,
GPR75-ASB3, RP11-745A24.2, IRX5, RP13-15M17.1, CA10, AL022397.1, SNX29P1, C7orf25, DNAJB9, ZNF771, TRIM50, RPS10P18, RP11-435F17.3, LBP, MFF, CST4, ABC13-47488600E17.1, SLC25A52, GDF15, ZPLD1, CTD-3162L10.5, SPATA31H1, RPL12P10, RPL12P25, TCN1,
TMEM92, ALG1L10P, TVP23C-CDRT4, RP11-48B14.1, KRT18P15, C12orf75, PAEP, SLC49A4, PRPS1P2, PAIP2B, TEX13C, HMGB1P20, HTR1F, TMX2P1, RP11-40A7.2, EEF1DP6, ALOX12, CISD2, AK5, DCAF12L1, RP11-162O14.1, RP11-162O14.2, AC005086.2, ADAMTS7P3, TBXAS1,
S100A1, MASTL, RP3-340B19.5, RP11-763B22.7, LACTB2, DCAF6, RP11-534L20.4, KCNK2, SCCPDH, SLC26A5, RPL9P5, UBE2SP1, RP11-77K12.1, CBY2, RPL12P8, SLC35B4, ZFAND6, RPL29P12, BET1, TMEM9B, RRP36, CLDN10, RP3-369A17.6, LRRC63, G0S2,
CACYBP, ARF4, ENO2, GNGT2, AC002553.4, CTD-2124B8.2, NOSTRIN, RNF212B, RP11-713C19.2, DMRT1, RP11-686D22.3, OPN1SW, MCIDAS, MALSU1, CCDC73, TTC12, AC018892.3, SERPINB11, RAB9A, RPL9P3, POLG2, SAYSD1, C7orf57, PDF, RWDD4,
HNMT, RPL7P48, CHCHD4, RP11-114F3.5, RP1-136J15.1, DOK5, UBE2Q2P4Y, UBE2Q2P5Y, CLCN4, MTND6P9, PSMC1P4, NAPSA, FAM181A, KATNA1, DPY19L1P2, RP11-804F13.2, ZSCAN12P1, SPX, PRAME, TAS2R2, ABHD16B, FXYD2, RPL11P5, RNF175, FBXW7,
CTC-398G3.2, XPOTP1, RALA, RPL39P36, YBX3P1, GAST, FYTTD1, PSMD12, FAM169BP, C8orf44-SGK3, CEP20, SAMD12, AOX3P, NIF3L1, DENND10, RAD21L1, CRYM, IER3IP1, IL31RA, PRSS22, PSTPIP2, PCDH15, GXYLT1P5, RP11-61N20.3, CLEC4E,
BBS12, HSPD1P10, ORM2, DNAJA1, DYRK3, OVOL2, GCHFR, RIMOC1, LANCL3, POPDC3, RTN4IP1, EIF2S2P2, KIFBP, VSX1, MRPS10, VPS37D, ARFGAP3, SRP54, TAF1B, CCDC28A, STIMATE-MUSTN1, RP11-344N17.3, PRSS16, BLOC1S2, TCEA1,
CHRNB3, LEPROT, CATSPER1, IMPG1, METTL4, ZNF603P, OPN5, RP5-928E24.4, CHAC2, IFITM10, IER3, ZNF285BP, RP3-393P12.1, OTUD7A, RP11-356O22.4, ERP44, EIF2AP4, TMEM242, NIPSNAP3A, FAM162A, GMNC, ARL13B, RP11-463D19.2, C1orf185, PDZK1IP1
